Organism: Homo sapiens
Source: DSigDB
Evidence: text mining of abstracts

Genes named with it (29):
- ABCG2 (ATP binding cassette subfamily G member 2 (JR blood group)): PMID 22266779, 22266779, 22472186, 24021215, 22071170, 21930826
- AGT (angiotensinogen): PMID 23956997, 22201765, 22201765, 24055001, 22018727, 22018727
- ALB (albumin): PMID 19906811, 22353850, 22439733, 22288928, 21349613, 24299224
- ALDH7A1 (aldehyde dehydrogenase 7 family member A1): PMID 23430810, 24658927, 20184790, 20184790, 24658933, 21704546
- ATP8A2 (ATPase phospholipid transporting 8A2): PMID 20401393, 20639122, 21740519, 23314545, 23387468, 24601602
- CBS (cystathionine beta-synthase): PMID 19594435, 21480614, 20176145, 22470444, 23429073, 24948220
- CDT1 (chromatin licensing and DNA replication factor 1): PMID 22266779, 22472186, 22472186, 22071170, 24398459, 24398459
- CSF2 (colony stimulating factor 2): PMID 23419474, 24100244, 23430561, 21752681, 21704546, 20505134
- CXCR1 (C-X-C motif chemokine receptor 1): PMID 24847729, 23802877, 23110675, 20593849, 21306173
- DDC (dopa decarboxylase): PMID 21479916, 23781496, 22384042, 22143761, 24407024, 24407024
- DDR2 (discoidin domain receptor tyrosine kinase 2): PMID 20401393, 21871695, 23016864, 23016864, 23016864, 23306210
- DHFR (dihydrofolate reductase): PMID 21206056, 21206056, 23627352, 21371789, 23545530
- GAD2 (glutamate decarboxylase 2): PMID 23015103, 23015103, 21207138, 24927554, 22088923, 22088923
- HBB (hemoglobin subunit beta): PMID 21487494, 22353850, 22288928, 21349613, 20797580, 19955400
- IKBKG (inhibitor of nuclear factor kappa B kinase regulatory subunit gamma): PMID 21130133, 22519530, 20106978, 21840271, 21343289, 21896305
- IL6 (interleukin 6): PMID 22353850, 24183308, 20571496, 20571496, 24948307, 24948297
- INS (insulin): PMID 22268978, 22231921, 21349613, 21464101, 23306210, 23813101
- JUP (junction plakoglobin): PMID 24159304, 24927554, 24770872, 22718265, 24949255, 22759537
- NDUFA5 (NADH:ubiquinone oxidoreductase subunit A5): PMID 24012711, 20831184, 22082275, 21781965, 23747282, 22555559
- PDXK (pyridoxal kinase): PMID 21182989, 23860900, 22848564, 24699755, 22088923, 21205917
- PDXP (pyridoxal phosphatase): PMID 21664990, 24184947, 23921821, 21182989, 20233826, 20033172
- PNPO (pyridoxamine 5'-phosphate oxidase): PMID 22110704, 21182989, 20847010, 20184790, 22201923, 24658933
- SHMT2 (serine hydroxymethyltransferase 2): PMID 21059411, 24835099, 19815026, 23815688, 21371789, 22623384
- SLC25A21 (solute carrier family 25 member 21): PMID 21854048, 21236653, 21236653, 21236653, 21454364, 21640851
- SLC52A2 (solute carrier family 52 member 2): PMID 22749422, 23642966, 24239188, 21093118, 24725435, 24641103
- SOD1 (superoxide dismutase 1): PMID 22505717, 20689184, 22268978, 24699652, 24127574, 23118975
- SPTLC2 (serine palmitoyltransferase long chain base subunit 2): PMID 21315853, 23814788, 21514297, 21514297, 21182990, 20445930
- TNFAIP1 (TNF alpha induced protein 1): PMID 21034879, 23898220, 21918063, 24647390, 21693628, 20813848
- VSIG2 (V-set and immunoglobulin domain containing 2): PMID 20584029, 20584029, 24948220, 24988651, 24491890

Compound: pyridoxal phosphate
